Organism: Caenorhabditis elegans
Source: Alliance of Genome Resources disease annotations
Evidence codes: IEA electronic annotation

Associated genes (9):
- pgp-1 (Multidrug resistance protein pgp-1): implicated via orthology, IEA based on ABCB11 (Hsa)
- pgp-3 (Multidrug resistance protein pgp-3): implicated via orthology, IEA based on ABCB11 (Hsa)
- pgp-9 (P-GlycoProtein related): implicated via orthology, IEA based on ABCB11 (Hsa)
- pgp-6 (P-GlycoProtein related): implicated via orthology, IEA based on ABCB11 (Hsa)
- pgp-7 (P-GlycoProtein related): implicated via orthology, IEA based on ABCB11 (Hsa)
- pgp-8 (P-GlycoProtein related): implicated via orthology, IEA based on ABCB11 (Hsa)
- pgp-4 (P-GlycoProtein related): implicated via orthology, IEA based on ABCB11 (Hsa)
- pgp-14 (P-glycoprotein 14): implicated via orthology, IEA based on ABCB11 (Hsa)
- pgp-12 (P-GlycoProtein related): implicated via orthology, IEA based on ABCB11 (Hsa)

Disease: benign recurrent intrahepatic cholestasis 2
A benign recurrent intrahepatic cholestasis characterized by autosomal recessive inheritance that has material basis in mutation in the ABCB11 gene on chromosome 2q31.
Identifier: DOID:0070232
Synonyms: benign recurrent intrahepatic cholestasis 2 (BRIC2); benign recurrent intrahepatic cholestasis type 2; BRIC2; BRIC type 2
Parent terms: is a autosomal recessive disease; is a benign recurrent intrahepatic cholestasis
